GO term: CCR6 chemokine receptor binding
Species: Homo sapiens
Database: Gene Ontology annotations
Description: Binding to a CCR6 chemokine receptor.
Identifier: GO:0031731
Synonyms: LARC receptor binding
Parent terms: is a CCR chemokine receptor binding
Aspect: molecular function
Evidence codes: IBA biological aspect of ancestor; IDA direct assay; IEA electronic annotation

Genes annotated directly (3):
- CCL20 (C-C motif chemokine ligand 20): enables, IDA PMID:12081481; IDA PMID:20068036; IEA
- DEFB1 (defensin beta 1): enables, IDA PMID:25122636; IBA
- DEFB4A (defensin beta 4A): enables, IDA PMID:20068036; IBA

Genes annotated directly: enables, IBA (7):
- DEFB110 (defensin beta 110)
- DEFB109B (defensin beta 109B)
- DEFB133 (defensin beta 133 (pseudogene))
- DEFB130B (defensin beta 130B)
- DEFB103A (defensin beta 103A)
- DEFB130A (defensin beta 130A)
- DEFB114 (defensin beta 114)
